GO term: iron-sulfur cluster chaperone activity
Species: Escherichia coli K-12
Database: Gene Ontology annotations
Description: Binding to an iron-sulfur cluster and delivering it to an acceptor molecule.
Identifier: GO:0140132
Synonyms: iron-sulfur cluster carrier activity
Parent terms: is a metallochaperone activity
Aspect: molecular function
Evidence codes: IDA direct assay

Genes annotated directly (1):
- nfuA (iron-sulfur cluster carrier protein NfuA): enables, IDA PMID:22966982
